GO term: neural crest cell fate commitment
Species: Homo sapiens
Database: Gene Ontology annotations
Description: The process in which a cell becomes committed to become a neural crest cell.
Identifier: GO:0014034
Parent terms: is a stem cell fate commitment; part of neural crest formation; part of neural crest cell differentiation
Child terms with annotated genes: neural crest cell fate specification (2)
Aspect: biological process
Evidence codes: IEA electronic annotation; ISS sequence or structural similarity

Genes annotated directly (3):
- WNT8A (Wnt family member 8A): involved in, ISS
- EDNRA (endothelin receptor type A): involved in, IEA
- EDN1 (endothelin 1): involved in, IEA

Further genes annotated to more specific terms (2):
SOX9, GSC
